regulation of toll-like receptor 4 signaling pathway (GO:0034143)
Mus musculus, miEAA, GO Annotations indirect mature

microRNAs (20):
- mmu-miR-466i-5p
- mmu-miR-362-3p
- mmu-miR-329-3p
- mmu-miR-425-5p
- mmu-miR-467f
- mmu-miR-511-3p
- mmu-miR-1187
- mmu-miR-466d-5p
- mmu-miR-466a-5p
- mmu-miR-466l-5p
- mmu-miR-466p-5p
- mmu-miR-466i-3p
- mmu-miR-335-3p
- mmu-miR-466f-3p
- mmu-miR-669f-3p
- mmu-miR-466k
- mmu-miR-17-5p
- mmu-miR-1198-5p
- mmu-miR-466e-5p
- mmu-miR-340-5p
